MEK kinase kinase 4 (MAP4K4)
Therapeutic Target Database, patented-recorded target

Gene: MAP4K4
Synonyms: Nckinteracting kinase; Nck-interacting kinase; Mitogenactivated protein kinase kinase kinase kinase 4; Mitogen-activated protein kinase kinase kinase kinase 4; MEKKK 4; MAPK/ERK kinase kinase kinase 4; KIAA0687; HPK/GCKlike kinase HGK; HPK/GCK-like kinase HGK; HGK
Class: Kinase
EC number: EC 2.7.11.1
Function: Appears to act upstream of the JUN N-terminal pathway. Phosphorylates SMAD1 on Thr-322. Serine/threonine kinase that may play a role in the response to environmental stress and cytokines such as TNF-alpha.

Drugs by highest clinical status
Patented: BDBM50011553 (inhibitor); 6-Phenylquinazolin-4-amine (inhibitor); BDBM50011552 (inhibitor)
Investigative: PMID24673130C26 (inhibitor); PMID23312943C21 (inhibitor)
